GO term: myosin I complex
Species: Nakaseomyces glabratus CBS 138
Database: Gene Ontology annotations
Description: A myosin complex containing a class I myosin heavy chain and associated light chains; myosin I heavy chains are single-headed, possess tails of various lengths, and do not self-associate into bipolar filaments; myosin I complexes are involved in diverse processes related to membrane traffic and cell movement.
Identifier: GO:0045160
Parent terms: is a unconventional myosin complex
Aspect: cellular component
Evidence codes: IEA electronic annotation

Genes annotated directly (1):
- CAGL0K03487g: part of, IEA
